asparaginyl-tRNA aminoacylation
Xenopus laevis, Gene Ontology annotations

The process of coupling asparagine to asparaginyl-tRNA, catalyzed by asparaginyl-tRNA synthetase. The asparaginyl-tRNA synthetase is a class-II synthetase. The activated amino acid is transferred to the 3'-OH group of an asparagine-accetping tRNA.

Identifier: GO:0006421
Parent terms: is a tRNA aminoacylation for protein translation
Aspect: biological process
Evidence codes: IEA electronic annotation

Genes annotated directly (3):
- nars1.L (asparaginyl-tRNA synthetase 1 L homeolog): acts upstream of or within, IEA
- nars1.S (asparaginyl-tRNA synthetase 1 S homeolog): acts upstream of or within, IEA
- nars2.S (asparaginyl-tRNA synthetase 2, mitochondrial S homeolog): acts upstream of or within, IEA
